Organism: Homo sapiens
Source: Human Phenotype Ontology gene annotations

Genes with this phenotype in their diseases (1):
- F10 (coagulation factor X): Congenital factor X deficiency (ORPHA:328, occasional)

Phenotype: Antepartum hemorrhage
Significant maternal hemorrhage/bleed in the second half of pregnancy and prior to the birth of the baby.
Identifier: HP:0025328
Synonyms: Antepartum haemorrhage; Prepartum haemorrhage; Prepartum hemorrhage
Parent terms: is a Internal hemorrhage
